GO term: positive regulation of endothelial cell activation
Species: Homo sapiens
Database: Gene Ontology annotations
Description: Any process that activates or increases the frequency, rate or extent of endothelial cell activation.
Identifier: GO:1904989
Synonyms: up regulation of endothelial cell activation; up-regulation of endothelial cell activation; upregulation of endothelial cell activation
Parent terms: is a positive regulation of cell activation; is a regulation of endothelial cell activation
Regulates: positively regulates endothelial cell activation
Aspect: biological process
Evidence codes: IC inferred by curator

Genes annotated directly (1):
- MIR92A1 (microRNA 92a-1): involved in, IC PMID:24255059
